GO term: hydroxymethylglutaryl-CoA reductase (NADPH) activity
Species: Aspergillus nidulans FGSC A4
Database: Gene Ontology annotations
Description: Catalysis of the reaction: (R)-mevalonate + CoA + 2 NADP+ = (S)-3-hydroxy-3-methylglutaryl-CoA + 2 H+ + 2 NADPH.
Identifier: GO:0004420
Parent terms: is a oxidoreductase activity, acting on the CH-OH group of donors, NAD or NADP as acceptor
Aspect: molecular function
Evidence codes: IBA biological aspect of ancestor; IEA electronic annotation

Genes annotated directly (2):
- ANIA_01593 (uncharacterized protein): enables, IBA; IEA
- hmg1 (hydroxymethylglutaryl-CoA reductase (NADPH) HMGR1): enables, IBA; IEA
